Organism: Homo sapiens
Source: ChEA3, GTEx co-expression library
Content: the 300 genes whose expression follows the factor's most closely across GTEx samples

Co-expressed genes (300):
LINC01821 LINC01331 TMEM108-AS1 LINC01903 DOK6 STUM TTC9B APC CAMK2N1 ERC2 LINC01476 HSD11B1L SLC38A8 TAFA2 RASL10A SYN2 MYRIP OCM DEAF1 YWHAH C2orf80 INHBA-AS1 KCNK4 MEIS3 KCTD4
NCS1 TSPOAP1 NANOS3 CCK MAPK3 IDS TFPT SHANK1 KCNN1 ELFN2 CAMK2A LINC01721 EPHA5 UNC13C C2CD4C CTNNA2 LINC01234 NPTXR SHISAL1 ENC1 AMZ1 NECAB2 KCNH3 ENTREP2 AK5
NRG3 FXYD7 B3GAT1 PLPPR5 PACSIN1 C1orf216 CNTN5 SEPTIN3 CPNE6 RAPGEF4 SLC30A3 CDH4 FGF13 LINGO1 BRINP2 CBX6 ATP6V1H NCAM2 TMEM160 STK32C HPCAL4 NECAB1 KCNV1 UCMA DCX
TNR COX6A1 DPP10 WSB2 GPRIN1 GNG3 RIMS2 SLC17A7 DLG2 GNG2 CACNG3 OLFM1 CPLX2 MAP3K10 MMD CNTNAP2 LHX2 SNCG AGAP1 APBA1 BCAN CFAP20DC-AS1 TAFA1 PALM PTPRZ1
CTNND2 RTP5 MAPK8IP2 C1QL2 DLL3 GDAP1L1 SNPH SMIM29 KIF5A CREG2 CEP15 MAP2 KIF5C LYRM9 LINC00499 BEX5 LHFPL3 FER1L6-AS2 MAP1A GAP43 CACNB3 WNT7A PHACTR3 UROS FBXO41
FBXO2 SEMA6B BTBD2 LANCL2 GABRA2 LASP1NB SYT13 SEPTIN5 PHF24 DSCAM LRRC4C TMEFF2 BMERB1 GNG4 CSPG5 DLGAP3 DDN JPH3 VSTM2A-OT1 SMIM10L2B LMO3 ATOH7 RNF11 RUNDC3A CDK5
SLITRK1 ATXN7L3 EPB41L1 GPM6A KCNC4 PCYT1B DCSTAMP VSTM2L PCDH19 PSD SMIM45 FEZF2 PLPPR4 BBLN TAGLN3 CACNG7 PDZD4 PFN2 NSMF LINC00620 FAM120A2P STX1A KIF21B ADCY8 HDGFL3
KCNIP1 CELF4 NALF1 PPP4R4 DGKZ PPP2R2B NR2E1 SERP2 CHN1 FOXRED2 NPAS3 SNCB VSTM2A PLPPR3 PGBD5 CA11 ARHGEF26-AS1 KCTD16 LZTS1 NRCAM NRN1 MTA3 PGM2L1 NAPB BHLHA9
KCNQ3 CDH9 MT3 PTPRD-DT PTER KCNAB2 ZCCHC17 SLC1A2 FOXG1 PPP5D1P STOX1 HDDC2 ACBD7 CDK5R1 KCNIP3 FKBP1B PDXP MLLT11 KCNIP4 YWHAE SOX1 STOML1 SLC6A1 KIF3C RIIAD1
LUZP2 RNF208 LY6H LRRC3B PTH2R RASGRF2-AS1 NUDT3 BEX1 LIMK1 BRINP3 BTBD9 DYNLT2B ARNT2 CAMK1D DACH2 ASTN1 DBNDD1 CCDC92 BHLHE22 PPFIA2 DPF1 SMIM10L2A KCNQ2 RAB6B SNAI3-AS1
CSMD3 FAM107A PCDH9 VSTM2B MDGA2 FAM81A BRINP1 LRRC4B PNMA8B OLIG2 SLC35F1 STMN3 CCDC85B AMELX PPP1R9B SYT17 TBC1D13 SCN3B CRACDL NRSN2 CHST1 ARF3 LRFN2 CDK14 NLGN3
ARHGDIG SCD5 CTXND1 B4GALT2 LIN28B-AS1 SLC25A23 OMG SYN1 NR2F1-AS1 LINC01998 MIR9-2HG NLK TTC7B UBE2M TUBB2A CNRIP1 STMN1 AGAP3 FDX2 KIF1A GRIN2A ATCAY PEA15 SERGEF MAPK10

Transcription factor: TFAP2D (transcription factor AP-2 delta)
